Organism: Mus musculus
Source: Alliance of Genome Resources curated wild-type expression
Aspect: anatomical structure

Genes expressed here (77):
- Atoh1 (atonal bHLH transcription factor 1): (TS27, knock-in reporter) PMID:28729444
- Sorcs1 (sortilin-related VPS10 domain containing receptor 1): (TS27, RNA in situ) PMID:11201086
- Reln (reelin): (TS28, RNA in situ) PMID:31521773
- Neto2 (neuropilin (NRP) and tolloid (TLL)-like 2): (TS28, RNA in situ) PMID:15464227
- Adam11 (a disintegrin and metallopeptidase domain 11): (TS28, RNA in situ) PMID:12088751
- Utrn (utrophin): (TS28, RNA in situ) PMID:7731967
- Scrt2 (scratch family zinc finger 2): (TS27, RNA in situ) PMID:16773660; (TS28, RNA in situ) PMID:16773660
- Celsr3 (cadherin, EGF LAG seven-pass G-type receptor 3): (TS27, RNA in situ) PMID:11850187
- Kcnip3 (Kv channel interacting protein 3, calsenilin): (TS28, RNA in situ) PMID:16112838
- Cygb (cytoglobin): (TS28, RNA in situ) PMID:16899760
- Crhbp (corticotropin releasing hormone binding protein): (TS28, RNA in situ) PMID:15226823
- Pitpnc1 (phosphatidylinositol transfer protein, cytoplasmic 1): (TS28, RNA in situ) PMID:12562526
- Pip4k2b (phosphatidylinositol-5-phosphate 4-kinase, type II, beta): (TS28, RNA in situ) PMID:15018809
- Elmo1 (engulfment and cell motility 1): (TS28, RNA in situ) PMID:31521773
- Dst (dystonin): (TS27, immunohistochemistry) PMID:9242412
- Tspan5 (tetraspanin 5): (TS28, RNA in situ) PMID:11472858; (TS27, RNA in situ) PMID:11472858
- Crhr1 (corticotropin releasing hormone receptor 1): (TS28, RNA in situ) PMID:29786085
- Mef2a (myocyte enhancer factor 2A): (TS28, immunohistochemistry) PMID:9013788
- Lrrk2 (leucine-rich repeat kinase 2): (TS27, RNA in situ) PMID:20403420
- Ddx3x (DEAD box helicase 3, X-linked): (TS28, RNA in situ) PMID:8948440
- Dag1 (dystroglycan 1): (TS28, immunohistochemistry) PMID:15351499
- Slc17a5 (solute carrier family 17 (anion/sugar transporter), member 5): (TS28, immunohistochemistry) PMID:16023578
- Uqcrq (ubiquinol-cytochrome c reductase, complex III subunit VII): (TS28, RNA in situ) PMID:16901643
- Rtn4r (reticulon 4 receptor): (TS28, RNA in situ) PMID:14664809
- Pafah1b1 (platelet-activating factor acetylhydrolase, isoform 1b, subunit 1): (TS28, RNA in situ) PMID:22522921
- Lhx4 (LIM homeobox protein 4): (TS28, RNA in situ) PMID:15226823
- Kcnip4 (Kv channel interacting protein 4): (TS28, RNA in situ) PMID:16112838
- Acp2 (acid phosphatase 2, lysosomal): (TS28, RNA in situ) PMID:1506664
- Cadps (Ca2+-dependent secretion activator): (TS28, immunohistochemistry) PMID:16506193
- Bsg (basigin): (TS28, RNA in situ) PMID:9572580
- Plxna2 (plexin A2): (TS27, RNA in situ) PMID:19063725
- Ptpru (protein tyrosine phosphatase receptor type U): (TS28, RNA in situ) PMID:9510027
- Sebox (SEBOX homeobox): (TS28, RNA in situ) PMID:10922053
- St8sia2 (ST8 alpha-N-acetyl-neuraminide alpha-2,8-sialyltransferase 2): (TS27, northern) PMID:9231707; (TS28, RNA in situ) PMID:9231707; 1 more
- Med1 (mediator complex subunit 1): (TS28, RNA in situ) PMID:12270043; (TS27, RNA in situ) PMID:12270043
- Plxna4 (plexin A4): (TS27, RNA in situ) PMID:19063725
- Rtn4rl1 (reticulon 4 receptor-like 1): (TS28, RNA in situ) PMID:14664809
- Cntn2 (contactin 2): (TS27, RNA in situ) PMID:12182881
- Arhgef2 (Rho/Rac guanine nucleotide exchange factor 2): (TS27, RNA in situ) PMID:28453519
- Adcy8 (adenylate cyclase 8): (TS28, RNA in situ) PMID:15844169
- Slc29a4 (solute carrier family 29 (nucleoside transporters), member 4): (TS28, immunohistochemistry) PMID:17408864; (TS28, RNA in situ) PMID:17408864
- Ostf1 (osteoclast stimulating factor 1): (TS28, knock-in reporter) PMID:28936620
- Smarca1 (SNF2 related chromatin remodeling ATPase 1): (TS28, RNA in situ) PMID:11359880
- Pip5k1c (phosphatidylinositol-4-phosphate 5-kinase, type 1 gamma): (TS28, RNA in situ) PMID:15018809
- St8sia4 (ST8 alpha-N-acetyl-neuraminide alpha-2,8-sialyltransferase 4): (TS27, northern) PMID:9231707
- Dip2a (disco interacting protein 2 homolog A): (TS28, knock-in reporter) PMID:26605542
- Celsr2 (cadherin, EGF LAG seven-pass G-type receptor 2): (TS27, RNA in situ) PMID:11850187
- Podxl (podocalyxin-like): (TS27, RNA in situ) PMID:15661640
- Crebzf (CREB/ATF bZIP transcription factor): (TS28, RNA in situ) PMID:15226823
- Adcy1 (adenylate cyclase 1): (TS28, RNA in situ) PMID:15844169
- Fktn (fukutin): (TS28, immunohistochemistry) PMID:15351499
- Gprin1 (G protein-regulated inducer of neurite outgrowth 1): (TS27, RNA in situ) PMID:18729205
- Sema4c (sema domain, immunoglobulin domain (Ig), transmembrane domain (TM) and short cytoplasmic domain, (semaphorin) 4C): (TS27, RNA in situ) PMID:7656991
- Fam3c (FAM3 metabolism regulating signaling molecule C): (TS28, immunohistochemistry) PMID:27256505
- Ptprd (protein tyrosine phosphatase receptor type D): (TS28, immunohistochemistry) PMID:27026654
- Scrt1 (scratch family zinc finger 1): (TS27, RNA in situ) PMID:16773660
- Plp1 (proteolipid protein (myelin) 1): (TS28, immunohistochemistry) PMID:12966208
- Cpa6 (carboxypeptidase A6): (TS28, RNA in situ) PMID:15950771
- Mapk4 (mitogen-activated protein kinase 4): (TS28, RNA in situ) PMID:20956558
- Kcnh6 (potassium voltage-gated channel, subfamily H (eag-related), member 6): (TS28, RNA in situ) PMID:14643686
- Flt3 (FMS-like tyrosine kinase 3): (TS28, RNA in situ) PMID:7917833
- Cul5 (cullin 5): (TS27, knock-in reporter) PMID:30269386; (TS28, knock-in reporter) PMID:30269386
- Kirrel3 (kirre like nephrin family adhesion molecule 3): (TS27, RNA in situ) PMID:18022324
- Kcnh2 (potassium voltage-gated channel, subfamily H (eag-related), member 2): (TS28, RNA in situ) PMID:14643686
- Kcnh7 (potassium voltage-gated channel, subfamily H (eag-related), member 7): (TS28, RNA in situ) PMID:14643686
- Mecp2 (methyl CpG binding protein 2): (TS28, RNA in situ) PMID:15780747; (TS27, RNA in situ) PMID:15780747
- Sema6c (sema domain, transmembrane domain (TM), and cytoplasmic domain, (semaphorin) 6C): (TS28, immunohistochemistry) PMID:17029982
- Bcat1 (branched chain aminotransferase 1, cytosolic): (TS27, RNA in situ) PMID:17150414; (TS28, RNA in situ) PMID:17150414
- Prmt8 (protein arginine N-methyltransferase 8): (TS28, immunohistochemistry) PMID:19576965
- Neto1 (neuropilin (NRP) and tolloid (TLL)-like 1): (TS28, RNA in situ) PMID:15464227
- Lingo1 (leucine rich repeat and Ig domain containing 1): (TS28, immunohistochemistry) PMID:18186492; (TS28, western) PMID:18186492
- Scg5 (secretogranin V): (TS28, RNA in situ) PMID:7824189
- Barhl1 (BarH like homeobox 1): (TS28, knock-in reporter) PMID:15044550; (TS27, RNA in situ) PMID:15044550; 2 more
- Hspb8 (heat shock protein family B (small) member 8): (TS28, RNA in situ) PMID:22213583
- Nos1 (nitric oxide synthase 1, neuronal): (TS27, immunohistochemistry) PMID:22262671
- Sema6a (sema domain, transmembrane domain (TM), and cytoplasmic domain, (semaphorin) 6A): (TS27, RNA in situ) PMID:19063725
- 4933409K07Rik (RIKEN cDNA 4933409K07 gene): (TS28, RNA in situ) PMID:16901643

Further genes annotated to more specific terms (5):
Atp8a1 Ngb Prss12 Rln3 Socs2

Structure: pontine nucleus
Identifier: EMAPA:35692
Parent terms: is a brainstem nucleus; part of pons
Child terms with annotated genes: peduncular pontine nucleus (6); pontine raphe nucleus (2)
